COR-L47
Homo sapiens, Enrichr library DepMap CRISPR GeneDependency CellLines 2023

Set type: genes whose CRISPR knockout reduces the fitness of a cancer cell line
Resource: https://depmap.org/

Genes (221):
CROCC, HEXIM1, MIP, SMIM3, HLA-A, SNRPN, CXCL1, SMARCA4, CSH2, TNS3, LENG1, ABRAXAS1, MT2A, ZNG1A, H3C4, NDE1, NRBF2, BRI3, POT1, TNFRSF8, LYPD2, CNMD, AKR1B15, SAPCD2, TWF1,
PFAS, QRSL1, HNRNPA1L2, CTDNEP1, ATP5MG, HOXC9, PTAR1, NUDT16L1, CLDN6, VEZF1, NCDN, ADH5, OR10C1, COG2, MZT2A, GOLGA8N, CPAMD8, LARS2, CEP85, ZRANB2, TAFAZZIN, MRPL47, ASCC3, RANBP1, MRPL54,
UBE2Z, CCDC137, GPR155, H1-2, OR7G2, KLF5, RGP1, AQP7, UBE2Q1, LYSET, ASCL1, FOXA2, ADSS2, RBM10, RFC1, VTI1B, SLC2A1, DIP2B, SFR1, LTB4R, AGAP2, EPC2, TADA3, NDUFA8, CD3D,
MED7, WDR26, NDUFA2, MEIOC, SNRNP48, C16orf86, SLC7A5, TUBD1, HOXC10, CIT, LLPH, KRTAP10-9, BRMS1, DPH6, PRKAR1A, SEMA3F, E2F1, PROCA1, H2AC8, CTNNBIP1, NDUFA9, IGLON5, MOK, ESYT1, ZNF593,
FPGS, NAMPT, YPEL1, INTS15, PRRC2A, HECTD1, TEFM, AJM1, SIX1, SHLD2, UBE2V1, KIF14, EIF3K, LARP1, KRTAP10-1, DCAF6, MRPL50, LIG1, THAP5, TMEM97, CASC3, H4C3, AK2, PIGH, GPR137,
VPS54, KBTBD2, SOX2, ZNRD2, CD276, HAP1, BIRC6, NDUFS3, TOR2A, NME2, FKBP1A, TBX1, SLC3A2, TEPSIN, CITED4, REV3L, RGPD4, EFNA3, BET1, NFKBIE, GOLGA6D, ITGB5, DEFB135, CDK5RAP3, CTAGE9,
TEKT2, CCP110, NPC1L1, LENG8, MIB1, DDA1, LSM14A, VDAC2, NSRP1, TMX2, NISCH, FAM185A, COA5, RSRC2, DROSHA, OR4D9, RELA, GNAQ, IFITM2, DUXA, BRD1, COX5B, COG6, ABHD17A, PARS2,
USP18, FLII, OR8A1, FEV, NXT1, GGTLC1, YEATS2, RNF26, CCNE2, CIAO2A, SMS, CUL2, MIX23, SPAG5, CABP4, IRS2, H2BC3, CA5A, DVL1, RHOC, PTP4A2, RBM12, SIGLEC11, SINHCAF, SLC7A1,
CS, HIKESHI, BMPR1A, DICER1, UQCRB, PCDHGC3, TAF13, RAB10, GGA3, LRRC37A2, OR4N2, AURKAIP1, SMCHD1, DHX35, CRIPT, VOPP1, WDR88, DNAJA1, IMPDH2, CDC25A, PPME1
